Set: Small Testicle
Species: Homo sapiens
Database: Harmonizome dataset DisGeNET Gene-Phenotype Associations
Link: https://www.disgenet.org/browser/0/1/0/C0241355
Set type: phenotype
Association: gene-phenotype associations curated from genetic association studies
Measurement: genetic association by data aggregation from genome-wide association and other genetic association studies

Genes (129):
- FANCM (FA complementation group M)
- DUSP6 (dual specificity phosphatase 6)
- PHGDH (phosphoglycerate dehydrogenase)
- USP9Y (ubiquitin specific peptidase 9 Y-linked)
- RPL10 (ribosomal protein L10)
- SOX3 (SRY-box transcription factor 3)
- KISS1 (KiSS-1 metastasis suppressor)
- CYP17A1 (cytochrome P450 family 17 subfamily A member 1)
- ERCC2 (ERCC excision repair 2, TFIIH core complex helicase subunit)
- POR (cytochrome p450 oxidoreductase)
- WT1 (WT1 transcription factor)
- ZFPM2 (zinc finger protein, FOG family member 2)
- RSPO1 (R-spondin 1)
- SRY (sex determining region Y)
- PHF8 (PHD finger protein 8)
- HSPG2 (heparan sulfate proteoglycan 2)
- BBS1 (Bardet-Biedl syndrome 1)
- SOX9 (SRY-box transcription factor 9)
- FLRT3 (fibronectin leucine rich transmembrane protein 3)
- DAZ1 (deleted in azoospermia 1)
- SOHLH1 (spermatogenesis and oogenesis specific basic helix-loop-helix 1)
- KDM5C (lysine demethylase 5C)
- IL17RD (interleukin 17 receptor D)
- ERCC4 (ERCC excision repair 4, endonuclease catalytic subunit)
- LEPR (leptin receptor)
- SYCE1 (synaptonemal complex central element protein 1)
- PMM2 (phosphomannomutase 2)
- HESX1 (HESX homeobox 1)
- PROP1 (PROP paired-like homeobox 1)
- SEMA3E (semaphorin 3E)
- FBN1 (fibrillin 1)
- XRCC2 (X-ray repair cross complementing 2)
- SLC29A3 (solute carrier family 29 member 3)
- AXL (AXL receptor tyrosine kinase)
- ATRX (ATRX chromatin remodeler)
- CHRM3 (cholinergic receptor muscarinic 3)
- SPRY4 (sprouty RTK signaling antagonist 4)
- TACR3 (tachykinin receptor 3)
- MCM8 (minichromosome maintenance 8 homologous recombination repair factor)
- ERCC5 (ERCC excision repair 5, endonuclease)
- KISS1R (KISS1 receptor)
- LHCGR (luteinizing hormone/choriogonadotropin receptor)
- ERCC3 (ERCC excision repair 3, TFIIH core complex helicase subunit)
- CUL4B (cullin 4B)
- DCAF17 (DDB1 and CUL4 associated factor 17)
- TAF4B (TATA-box binding protein associated factor 4b)
- RLIM (ring finger protein, LIM domain interacting)
- HS6ST1 (heparan sulfate 6-O-sulfotransferase 1)
- LAS1L (LAS1 like ribosome biogenesis factor)
- HDAC8 (histone deacetylase 8)
- OTX2 (orthodenticle homeobox 2)
- CYP11B1 (cytochrome P450 family 11 subfamily B member 1)
- FGF8 (fibroblast growth factor 8)
- FSHB (follicle stimulating hormone subunit beta)
- POLR3B (RNA polymerase III subunit B)
- DDB2 (damage specific DNA binding protein 2)
- PROK2 (prokineticin 2)
- CCDC28B (coiled-coil domain containing 28B)
- SAMD9 (sterile alpha motif domain containing 9)
- GNRHR (gonadotropin releasing hormone receptor)
- MAP3K1 (mitogen-activated protein kinase kinase kinase 1)
- PROKR2 (prokineticin receptor 2)
- DDX3Y (DEAD-box helicase 3 Y-linked)
- MBTPS2 (membrane bound transcription factor peptidase, site 2)
- KCNJ6 (potassium inwardly rectifying channel subfamily J member 6)
- NSMF (NMDA receptor synaptonuclear signaling and neuronal migration factor)
- SATB2 (SATB homeobox 2)
- THOC2 (THO complex subunit 2)
- RBMY1A1 (RNA binding motif protein Y-linked family 1 member A1)
- CCDC141 (coiled-coil domain containing 141)
- CUL7 (cullin 7)
- CFTR (CF transmembrane conductance regulator)
- WWOX (WW domain containing oxidoreductase)
- DMRT3 (doublesex and mab-3 related transcription factor 3)
- GBA2 (glucosylceramidase beta 2)
- CYP11A1 (cytochrome P450 family 11 subfamily A member 1)
- FGF17 (fibroblast growth factor 17)
- ANOS1 (anosmin 1)
- SRA1 (steroid receptor RNA activator 1)
- TCTN3 (tectonic family member 3)
- TEX14 (testis expressed 14, intercellular bridge forming factor)
- XPC (XPC complex subunit, DNA damage recognition and repair factor)
- DAZ4 (deleted in azoospermia 4)
- GLI3 (GLI family zinc finger 3)
- FEZF1 (FEZ family zinc finger 1)
- GLI2 (GLI family zinc finger 2)
- PHF6 (PHD finger protein 6)
- VAMP7 (vesicle associated membrane protein 7)
- OGT (O-linked N-acetylglucosamine (GlcNAc) transferase)
- TEX15 (testis expressed 15, meiosis and synapsis associated)
- RAB18 (RAB18, member RAS oncogene family)
- NR0B1 (nuclear receptor subfamily 0 group B member 1)
- TDRD9 (tudor domain containing 9)
- NR5A1 (nuclear receptor subfamily 5 group A member 1)
- MAP3K7 (mitogen-activated protein kinase kinase kinase 7)
- CYB5A (cytochrome b5 type A)
- DAZ2 (deleted in azoospermia 2)
- HSD3B2 (hydroxy-delta-5-steroid dehydrogenase, 3 beta- and steroid delta-isomerase 2)
- KLHL10 (kelch like family member 10)
- XPA (XPA, DNA damage recognition and repair factor)
- GNRH1 (gonadotropin releasing hormone 1)
- WDR11 (WD repeat domain 11)
- SEMA3A (semaphorin 3A)
- TEX11 (testis expressed 11)
- GATA4 (GATA binding protein 4)
- ZMYND15 (zinc finger MYND-type containing 15)
- DNAJC19 (DnaJ heat shock protein family (Hsp40) member C19)
- TSPY1 (testis specific protein Y-linked 1)
- FAM111A (FAM111 trypsin like peptidase A)
- CHD7 (chromodomain helicase DNA binding protein 7)
- PQBP1 (polyglutamine binding protein 1)
- TAC3 (tachykinin precursor 3)
- FGFR1 (fibroblast growth factor receptor 1)
- FMR1 (fragile X messenger ribonucleoprotein 1)
- DKC1 (dyskerin pseudouridine synthase 1)
- SOX10 (SRY-box transcription factor 10)
- TBC1D20 (TBC1 domain family member 20)
- DAZ3 (deleted in azoospermia 3)
- ALMS1 (ALMS1 centrosome and basal body associated protein)
- ARX (aristaless related homeobox)
- NANOS1 (nanos C2HC-type zinc finger 1)
- LHX4 (LIM homeobox 4)
- SYCP3 (synaptonemal complex protein 3)
- DCC (DCC netrin 1 receptor)
- CDKN1C (cyclin dependent kinase inhibitor 1C)
- LEP (leptin)
- MEIOB (meiosis specific with OB-fold)
- SLC39A4 (solute carrier family 39 member 4)
- POU1F1 (POU class 1 homeobox 1)
